Breast cancer
Mus musculus, miEAA, MNDR precursor

microRNAs (66):
mmu-mir-100, mmu-mir-106a, mmu-mir-106b, mmu-mir-10a, mmu-mir-10b, mmu-mir-125a, mmu-mir-125b-1, mmu-mir-130b, mmu-mir-133a-1, mmu-mir-133b, mmu-mir-139, mmu-mir-140, mmu-mir-143, mmu-mir-146a, mmu-mir-146b, mmu-mir-148a, mmu-mir-150, mmu-mir-17, mmu-mir-181a-1, mmu-mir-181c, mmu-mir-182, mmu-mir-184, mmu-mir-18a, mmu-mir-193b, mmu-mir-199b,
mmu-mir-19b-1, mmu-mir-200a, mmu-mir-200b, mmu-mir-200c, mmu-mir-207, mmu-mir-20a, mmu-mir-20b, mmu-mir-22, mmu-mir-222, mmu-mir-294, mmu-mir-295, mmu-mir-29a, mmu-mir-29c, mmu-mir-301a, mmu-mir-30e, mmu-mir-31, mmu-mir-322, mmu-mir-346, mmu-mir-365-1, mmu-mir-375, mmu-mir-466a, mmu-mir-468, mmu-mir-486a, mmu-mir-500, mmu-mir-669a-1,
mmu-mir-680-1, mmu-mir-681, mmu-mir-686, mmu-mir-691, mmu-mir-706, mmu-mir-710, mmu-mir-711, mmu-mir-712, mmu-mir-714, mmu-mir-721, mmu-mir-7a-1, mmu-mir-9-1, mmu-mir-9-2, mmu-mir-92a-1, mmu-mir-93, mmu-mir-99a
